MAP3K9 human kinase ARCHS4 coexpression
Homo sapiens, Enrichr library ARCHS4 Kinases Coexp

Set type: genes whose expression correlates most with the named gene across public RNA-seq samples
Resource: http://amp.pharm.mssm.edu/archs4

Genes (299):
LMTK3, PRKCG, SLC22A17, APBA1, AGAP1, SYN2, DPP6, KIF21A, NRXN2, VSNL1, DIRAS1, CAMK2A, DLGAP3, CACNB3, TMOD2, UCHL1, DLG4, NCDN, B3GAT1, UNC13A, HS6ST3, CAMKV, IDS, DNAJC6, CAMK2N1,
SLC17A7, SOCS7, KCNJ9, STXBP1, ARHGEF4, ADGRL1, HRH3, MAPK8IP2, CPNE6, APBB1, RIMS3, DUSP16, RAPGEF4, AJAP1, SYT16, SNAP91, CELF3, RUSC1, ADGRB2, MGAT5B, CELSR3, CADM2, STMN3, CHN1, KIAA1549L,
TMEM179, SLC25A23, JPH3, KCNC2, SRCIN1, NPTXR, CNTN1, SYNGR3, DLGAP1, KLC2, RIMKLA, FAIM2, FRMPD4, CACNA1A, PHF24, CLSTN1, PAFAH1B1, BSN, GABRB3, ZNF365, MAST1, CKMT1B, PLEKHA6, RIMS4, CASTOR3P,
TTC9B, RBFOX3, SYT7, UNC5A, OLFM1, LONRF2, LYNX1, ANKS1B, KCNA1, PSD3, MAP2, ANK3, KIF5A, L1CAM, CNKSR2, ENO2, CTNND2, ANK2, CAMSAP2, INA, NACAD, KCNA2, ADAM11, CABP1, CA11,
GPRIN1, FBXO2, GALNT17, SYN1, DCLK1, NYAP1, SMIM10L2A, MTCL2, FAM171A2, PNMA8B, TMEM178B, ARHGDIG, ARHGEF9, PTPRN2, FAT2, CADM3, GRIN1, ST8SIA3, GABRA1, BRSK2, KNDC1, ADAM22, DISP2, SYT1, NGEF,
KIF1A, DIRAS2, TMEM59L, CLVS2, KIAA0513, PRKCZ, RPH3A, KCND2, ATP2B2, CDH22, DMAC1P1, ATP9A, PDZD4, AC068657.2, CACNA1B, CDK5R2, PGM2L1, PEX5L, DYNLL2, PRRT2, SYT11, SCN3B, KIF3A, SVOP, CALM3,
CNTNAP1, IQSEC3, KCNC1, DUSP8, APLP1, NECTIN1, PAK3, CLCN4, KIF5C, CELSR2, PGBD5, GNAO1, YWHAH, STX1B, SBK1, CACNG8, SPTBN4, LGI3, ELAVL3, ATP1A3, LHFPL4, CPLX1, DOCK3, ATCAY, CBLN1,
GNAS, ATP6V0A1, KLC1, SV2B, CHD5, SLC6A17, GRM4, MCF2L, DNM3, SULT4A1, CPLX2, FRRS1L, GRIN2A, DLG2, MAP1A, ASPNAT, OPCML, TTBK1, NCS1, RAB3A, MAPT, PRR36, BRSK1, PPP2R2B, SLC12A5,
HSPA12A, CASKIN1, ASTN1, TPPP, APC2, NEFL, CLSTN3, TMEM151B, HAPLN4, SNAP25, VAMP2, NMNAT2, PSD, PHYHIP, KIF1B, APBA2, MAPRE3, RTN1, RASGRF1, ADCY1, SLC6A7, SEPTIN3, SPTBN2, NSG2, REEP2,
PNMA2, PALM, SCAMP5, GABBR1, RBFOX1, CTNNA2, CALY, SCN2A, TRIM2, C14orf132, PITPNM3, KCNT1, GABRD, RP5-1187M17.10, PPFIA3, CACNG7, JPH4, PPP2R2C, CAMK2B, SPTAN1, PNMA8A, HPCAL4, DYNC1I1, SYT2, RAB3C,
NTRK3, SYNGR1, KIF3C, RAB6B, STMN2, UBE2QL1, SNCB, DNM1, CALM1, PCLO, SCN2B, ATP2B3, ATP13A2, FAM131B, SLC8A2, ARNT2, CDK5R1, TYRO3, TMEM63C, CAMK2N2, NAPB, TUBB4A, ELAVL2, SYP, KALRN,
FAM163B, SNPH, SCN8A, NCAM1, KCNQ2, BRINP1, EPB41L1, LGI2, MAPK8IP1, PRKAR1B, CELF4, NDRG4, LINGO1, SV2A, TMEM130, YWHAG, TTLL7, INPP5F, CEND1, NFASC, PACSIN1, GDI1, RUNDC3A, CLIP3
